Snijders Blok-Campeau syndrome
Drosophila melanogaster, Alliance of Genome Resources disease annotations

An autosomal dominant intellectual developmental disorder characterized by global developmental delay with delayed speech acquisition, impaired intellectual development of variable severity, and hypotonia that has material basis in heterozygous mutation in the CHD3 gene on chromosome 17p13.

Identifier: DOID:0070668
Synonyms: CHD3-RELATED CONDITION; CHD3-RELATED DISORDER; IDDMSF; INTELLECTUAL DEVELOPMENTAL DISORDER WITH MACROCEPHALY, SPEECH DELAY, AND DYSMORPHIC FACIES; SNIBCPS
Parent terms: is a autosomal dominant intellectual developmental disorder; is a Facies; is a Macrocephaly; is a Language Development Disorders
Evidence codes: IEA electronic annotation

Associated genes (2):
- Mi-2 (Mi-2): implicated via orthology, IEA based on CHD3 (Hsa)
- Chd3 (Chd3): implicated via orthology, IEA based on CHD3 (Hsa)
